Organism: Homo sapiens
Source: Enrichr library DisGeNET
Set type: genes associated with a disease
Resource: https://www.disgenet.org

Genes (25):
- ANOS1 (anosmin 1)
- ARNT2 (aryl hydrocarbon receptor nuclear translocator 2)
- CHD7 (chromodomain helicase DNA binding protein 7)
- FGF8 (fibroblast growth factor 8)
- FGFR1 (fibroblast growth factor receptor 1)
- GDF6 (growth differentiation factor 6)
- GH1 (growth hormone 1)
- GLI2 (GLI family zinc finger 2)
- HESX1 (HESX homeobox 1)
- LHX3 (LIM homeobox 3)
- LHX4 (LIM homeobox 4)
- MT-CYB (mitochondrially encoded cytochrome b)
- OTX2 (orthodenticle homeobox 2)
- PAX3 (paired box 3)
- POU1F1 (POU class 1 homeobox 1)
- PROK2 (prokineticin 2)
- PROKR2 (prokineticin receptor 2)
- PROP1 (PROP paired-like homeobox 1)
- RALGAPB (Ral GTPase activating protein non-catalytic subunit beta)
- SLC20A1 (solute carrier family 20 member 1)
- SOX2 (SRY-box transcription factor 2)
- SOX3 (SRY-box transcription factor 3)
- TAX1BP3 (Tax1 binding protein 3)
- VAX1 (ventral anterior homeobox 1)
- WNT3 (Wnt family member 3)

Gene list: Septo-Optic Dysplasia
